Organism: Homo sapiens
Source: miRecords validated targets

Validated targets (2):
- ABCB1 (ATP binding cassette subfamily B member 1): PMID 18645025
- MIF (macrophage migration inhibitory factor): PMID 19318487

microRNA: hsa-miR-451
